Gene set: Decreased Susceptibility To Viral Infection MP:0002410
Species: Mus musculus
Database: Enrichr library MGI Mammalian Phenotype Level 4 2024
Set type: genes associated with a phenotype
Resource: http://www.informatics.jax.org/

Genes (10):
Plcb2, Rnf115, Slc38a8, Trim7, Marchf2, Zdhhc11, Il1b, HLA-DOB, Akip1, Ceacam1
